GO term: regulation of extracellular matrix assembly
Species: Mus musculus
Database: Gene Ontology annotations
Description: Any process that modulates the frequency, rate or extent of extracellular matrix assembly.
Identifier: GO:1901201
Parent terms: is a regulation of cellular component biogenesis; is a regulation of extracellular matrix organization
Regulates: regulates extracellular matrix assembly
Child terms with annotated genes: negative regulation of extracellular matrix assembly (3); positive regulation of extracellular matrix assembly (11)
Aspect: biological process
Evidence codes: IEA electronic annotation; IMP mutant phenotype; ISO sequence orthology

Genes annotated directly (4):
- Agt (angiotensinogen): involved in, ISO
- Has2 (hyaluronan synthase 2): involved in, ISO; IEA
- Notch1 (notch 1): involved in, IMP (occurs in epicardium) PMID:21311046
- Tie1 (tyrosine kinase with immunoglobulin-like and EGF-like domains 1): acts upstream of, IMP (part of aortic valve morphogenesis) PMID:31319059

Further genes annotated to more specific terms (13):
- Ndrg4 (N-myc downstream regulated gene 4)
- Rgcc (regulator of cell cycle)
- Tgfbr3 (transforming growth factor, beta receptor III)
- Smad4 (SMAD family member 4)
- Popdc1 (popeye domain cAMP effector 1)
- Pparg (peroxisome proliferator activated receptor gamma)
- Sox9 (SRY (sex determining region Y)-box 9)
- Tgfbr1 (transforming growth factor, beta receptor I)
- Mad2l2 (MAD2 mitotic arrest deficient-like 2)
- Smad3 (SMAD family member 3)
- Antxr1 (anthrax toxin receptor 1)
- Emilin1 (elastin microfibril interfacer 1)
- Tgfb1 (transforming growth factor, beta 1)
